Organism: Mus musculus
Source: miEAA, GO Annotations indirect mature

microRNAs (6):
mmu-miR-3089-5p, mmu-miR-1896, mmu-miR-5135, mmu-miR-1199-5p, mmu-miR-1195, mmu-miR-216b-5p

microRNA set: phospholipid transfer to membrane (GO:0006649)
